Organism: Homo sapiens
Source: Enrichr library BioPlex 2017
Set type: proteins that physically interact with the named protein or belong to its complex
Resource: http://bioplex.hms.harvard.edu/

Genes (11):
KCNS3, TSPAN17, HAVCR2, CD79B, EVA1C, CDH5, LRRTM1, ZNRF4, PDCD1, PCDHB16, MRAP2

Set: PNPLA6
